endosomes
Homo sapiens, Harmonizome dataset GeneRIF Biological Term Annotations

Set type: biological term
Association: gene-biological term associations from literature-supported statements describing functions of genes
Measurement: association by literature curation

Genes (277):
ABCB9 ADRA1A ADRB2 AGAP1 AGAP2 AGER AKAP5 ANXA2 ANXA5 AP1B1 AP1G1 APP APPL1 APPL2 AQP2 ARF1 ARF3 ARF4 ARF6 ARFGEF1 ARFGEF2 ARRB1 ARRB2 ASGR1 ATG9A
ATP7A ATP7B BACE1 BDKRB2 BLTP3B BST2 BTRC CALCRL CASP8 CAV1 CBL CCDC88A CD163 CD1D CD1E CD209 CD4 CD59 CD82 CFTR CHMP2B CHMP3 CHRM2 CHRM3 CLN3
CLTC CLTCL1 CRP CTSB CTSD CXCL12 CXCR4 CYB5R3 DCTN1 DGKA DNAH12 DNAJC13 DNM2 DTX3L ECE1 ECT2 EEA1 EGFR EHD1 EIF3A EPS15 EZR F2 F2R F2RL1
FCGRT FKBP15 FLOT2 FN1 FOLR1 GALNT17 GAPDH GCC1 GGA1 GGA2 GGA3 GHR GIPC1 GIT1 GLP1R GOLIM4 HARS1 HAVCR2 HFE HGS HLA-A HMGB1 HTATIP2 HTT IFITM3
IKBKG IL2RB INPP4A ITCH ITGA5 ITGB1 KCNA5 KCNH2 KDR KIF16B KIF3A KIF3B KIFAP3 KIR2DL4 LAMP1 LAMP2 LAPTM4A LDLR LMTK2 LPL LRP1 M6PR MCOLN1 MCOLN2 MICALL1
MLC1 MRC2 MTMR4 MTOR MYO1B MYO5B MYO6 NCDN NEDD4 NOD1 NOD2 NOTCH1 NPC1 NPC2 NSF OCRL PCSK9 PDCD6IP PDGFRB PDPK1 PIK3C2A PIK3C3 PIKFYVE PLA2G2A PLA2G4A
PLCB2 PLD1 PLD3 PLEKHF2 PLIN3 PMEL PNLIPRP2 PRF1 PRKCB PTH1R RAB11A RAB11FIP1 RAB11FIP3 RAB11FIP4 RAB11FIP5 RAB13 RAB17 RAB22A RAB31 RAB32 RAB34 RAB36 RAB38 RAB4A RAB4B
RAB5A RAB5B RAB7A RAB7B RAB9A RAC1 RACGAP1 RACK1 RAMP1 RAPGEF2 RBSN RHEB RHOBTB3 RHOJ RILP RIN3 RIPK2 RNF167 ROR2 S100A10 S1PR1 SCAMP2 SFTPC SGK3 SHOC2
SLC11A2 SLC22A2 SLC46A1 SLC9A5 SLC9A6 SMPD1 SNX1 SNX12 SNX17 SNX20 SNX27 SNX3 SNX4 SNX5 SNX8 SORL1 SPART SPPL2A SPRY2 SRC STAM STAMBP STARD3 STARD3NL STAT3
STOM STOML1 STX6 STX7 STX8 STYK1 SYK SYNJ1 TARDBP TBC1D14 TFRC TGFB1 TGFBR2 TIAM1 TLR3 TLR7 TLR8 TLR9 TMEM106B TMEM9 TMF1 TNFAIP3 TNFRSF1A TOLLIP TOM1
TSG101 TSHR TXNIP UBXN6 ULK1 UNC119 USP10 USP8 VAMP3 VAMP7 VAMP8 VAPA VCP VIPAS39 VPS26A VPS26B VPS39 VPS41 VPS52 VPS53 VPS54 WASHC1 WASHC2C ZDHHC1 ZDHHC11
ZDHHC3 ZFYVE16
